# Astrocytes, Hypothalamus

Organism: Mus musculus
Source: singleCellBase
Tissue: Hypothalamus

Markers, PMID 30941008 (1):
- Ntsr2 (neurotensin receptor 2)

Markers, PMID 32868762 (1):
Gfap

Markers, PMID 32868762 (2):
Agt Rgcc

Subtypes: Mature astrocytes
Papers: Tanycyte-Independent Control of Hypothalamic Leptin Signaling | The cellular and molecular landscape of hypothalamic patterning and differentiation from embryonic to late postnatal development
